Organism: Homo sapiens
Source: Harmonizome dataset Phosphosite Textmining Biological Term Annotations
Set type: biological term
Association: protein-biological term associations by occurrence of biological term in abstracts of publications describing phosphosite on protein
Measurement: association by text-mining

Genes (107):
- ADCY6 (adenylate cyclase 6)
- AKT1 (AKT serine/threonine kinase 1)
- APBB2 (amyloid beta precursor protein binding family B member 2)
- ATP1A1 (ATPase Na+/K+ transporting subunit alpha 1)
- BAD (BCL2 associated agonist of cell death)
- BAX (BCL2 associated X, apoptosis regulator)
- BCL2 (BCL2 apoptosis regulator)
- BCL2L12 (BCL2 like 12)
- BIK (BCL2 interacting killer)
- BMP15 (bone morphogenetic protein 15)
- BTK (Bruton tyrosine kinase)
- CASP9 (caspase 9)
- CASR (calcium sensing receptor)
- CDC25A (cell division cycle 25A)
- CDC25C (cell division cycle 25C)
- CDK1 (cyclin dependent kinase 1)
- CDK2 (cyclin dependent kinase 2)
- CEACAM1 (CEA cell adhesion molecule 1)
- CFL1 (cofilin 1)
- CHEK1 (checkpoint kinase 1)
- CHEK2 (checkpoint kinase 2)
- CNR1 (cannabinoid receptor 1)
- CREB1 (cAMP responsive element binding protein 1)
- CRYAA (crystallin alpha A)
- CRYAB (crystallin alpha B)
- CTNND1 (catenin delta 1)
- DNM1L (dynamin 1L)
- DRG1 (developmentally regulated GTP binding protein 1)
- DSTN (destrin, actin depolymerizing factor)
- EGFR (epidermal growth factor receptor)
- FLT3 (fms related receptor tyrosine kinase 3)
- FOXO3 (forkhead box O3)
- GDF9 (growth differentiation factor 9)
- GSK3A (glycogen synthase kinase 3 alpha)
- GSK3B (glycogen synthase kinase 3 beta)
- H1-2 (H1.2 linker histone, cluster member)
- H1-5 (H1.5 linker histone, cluster member)
- H2AX (H2A.X variant histone)
- H3-3A (H3.3 histone A)
- H3C1 (H3 clustered histone 1)
- HCN2 (hyperpolarization activated cyclic nucleotide gated potassium and sodium channel 2)
- HDAC5 (histone deacetylase 5)
- HSPB1 (heat shock protein family B (small) member 1)
- IKBKB (inhibitor of nuclear factor kappa B kinase subunit beta)
- IRAK4 (interleukin 1 receptor associated kinase 4)
- ITGA3 (integrin subunit alpha 3)
- ITPR1 (inositol 1,4,5-trisphosphate receptor type 1)
- KCNA1 (potassium voltage-gated channel subfamily A member 1)
- KCNE1 (potassium voltage-gated channel subfamily E regulatory subunit 1)
- KCNJ12 (potassium inwardly rectifying channel subfamily J member 12)
- KCNJ3 (potassium inwardly rectifying channel subfamily J member 3)
- KCNJ5 (potassium inwardly rectifying channel subfamily J member 5)
- LTB4R (leukotriene B4 receptor)
- MAP3K5 (mitogen-activated protein kinase kinase kinase 5)
- MAPK1 (mitogen-activated protein kinase 1)
- MAPK14 (mitogen-activated protein kinase 14)
- MAPK3 (mitogen-activated protein kinase 3)
- MAPKAPK2 (MAPK activated protein kinase 2)
- MAPT (microtubule associated protein tau)
- MEP1B (meprin A subunit beta)
- MSN (moesin)
- MYC (MYC proto-oncogene, bHLH transcription factor)
- MYL12B (myosin light chain 12B)
- MYL9 (myosin light chain 9)
- NEFL (neurofilament light chain)
- NFE2L2 (NFE2 like bZIP transcription factor 2)
- NFKBIA (NFKB inhibitor alpha)
- PAK1 (p21 (RAC1) activated kinase 1)
- PDPK1 (3-phosphoinositide dependent protein kinase 1)
- PIM1 (Pim-1 proto-oncogene, serine/threonine kinase)
- PLK1 (polo like kinase 1)
- PRKCB (protein kinase C beta)
- PRKCQ (protein kinase C theta)
- PRKD1 (protein kinase D1)
- PRKDC (protein kinase, DNA-activated, catalytic subunit)
- PTK2 (protein tyrosine kinase 2)
- PTK2B (protein tyrosine kinase 2 beta)
- PTS (6-pyruvoyltetrahydropterin synthase)
- PXN (paxillin)
- RAF1 (Raf-1 proto-oncogene, serine/threonine kinase)
- RGS5 (regulator of G protein signaling 5)
- RPS6KB1 (ribosomal protein S6 kinase B1)
- RYR2 (ryanodine receptor 2)
- SCG5 (secretogranin V)
- SELP (selectin P)
- SGK3 (serum/glucocorticoid regulated kinase family member 3)
- SIK1 (salt inducible kinase 1)
- SLC1A2 (solute carrier family 1 member 2)
- SNAP25 (synaptosome associated protein 25)
- SPN (sialophorin)
- SRC (SRC proto-oncogene, non-receptor tyrosine kinase)
- STAT1 (signal transducer and activator of transcription 1)
- STAT3 (signal transducer and activator of transcription 3)
- STAT5A (signal transducer and activator of transcription 5A)
- STAT5B (signal transducer and activator of transcription 5B)
- STAT6 (signal transducer and activator of transcription 6)
- STK16 (serine/threonine kinase 16)
- STK39 (serine/threonine kinase 39)
- STK4 (serine/threonine kinase 4)
- TGM1 (transglutaminase 1)
- THEM4 (thioesterase superfamily member 4)
- TP53 (tumor protein p53)
- TRPV4 (transient receptor potential cation channel subfamily V member 4)
- TXN (thioredoxin)
- WWOX (WW domain containing oxidoreductase)
- XRCC5 (X-ray repair cross complementing 5)
- XRCC6 (X-ray repair cross complementing 6)

Gene set: staurosporine
An indolocarbazole alkaloid that has formula C28H26N4O3. (Chemical Entities of Biological Interest Ontology, CHEBI_15738)
